Organism: Homo sapiens
Source: Gene Ontology annotations
Aspect: biological process
Evidence codes: IEA electronic annotation; IMP mutant phenotype

Genes annotated directly (5):
- CFAP58 (cilia and flagella associated protein 58): involved in, IMP (occurs in sperm; has input SPAG6; has input SPEF2; has input HSPD1) PMID:32791035
- DNAAF11 (dynein axonemal assembly factor 11): involved in, IMP PMID:23527195
- DNAH11 (dynein axonemal heavy chain 11): involved in, IMP (occurs in epithelium of trachea; has input CFAP45) PMID:33139725
- EFCAB7 (EF-hand calcium binding domain 7): involved in, IEA
- ODAD4 (outer dynein arm docking complex subunit 4): involved in, IMP (has input ODAD1; has input ODAD3; has input ODAD2) PMID:27486780

GO term: protein localization to motile cilium
A process in which a protein is transported to, or maintained in, a location within a motile cilium.
Identifier: GO:0120229
Parent terms: is a protein localization to cilium
